GO term: obsolete farnesyl diphosphate biosynthetic process, mevalonate pathway
Species: Candida albicans SC5314
Database: Gene Ontology annotations
Description: OBSOLETE. The pathway that converts acetate, in the form of acetyl-CoA, to farnesyl diphosphate (FPP) through a series of mevalonate intermediates. Farnesyl diphosphate is an important substrate for other essential pathways, such as biosynthesis of sterols.
Identifier: GO:0010142
Synonyms: farnesyl diphosphate anabolism, mevalonate pathway; farnesyl diphosphate formation, mevalonate pathway; farnesyl diphosphate synthesis, mevalonate pathway; isoprenoid pathway
Aspect: biological process
Evidence codes: IBA biological aspect of ancestor; IEA electronic annotation

Genes annotated directly (3):
- CAALFM_CR00570WA (trans-hexaprenyltranstransferase): acts upstream of or within, IEA
- ERG13 (hydroxymethylglutaryl-CoA synthase): acts upstream of or within, IEA | involved in, IBA
- ERG8 (phosphomevalonate kinase): involved in, IBA
